Transcription factor: Usp22 (ubiquitin specific peptidase 22)
Species: Mus musculus
Database: TransmiR v3, ChIP-seq

Level 1: binding at a predicted promoter (2):
- mmu-mir-101c
- mmu-mir-6236
